# GW618013A

Organism: Homo sapiens
Source: Probes & Drugs

Targets (4):
- ACVR1B (activin A receptor type 1B): inhibitor; biochemical pActivity 6.07
- MAPK14 (mitogen-activated protein kinase 14): inhibitor; biochemical pActivity 5.86
- CSNK1D (casein kinase 1 delta): inhibitor; biochemical pActivity 6.08
- CSNK1E (casein kinase 1 epsilon): inhibitor; biochemical pActivity 5.63
